Organism: Mus musculus
Source: Rat Genome Database disease ontology annotations
Evidence codes: IAGP association of genotype and phenotype; ISO sequence orthology

Genes annotated directly (1):
- Ddhd2 (DDHD domain containing 2): IAGP from MouseDO; ISO from OMIM; ISO from ClinVar PMID:16199547

Disease: hereditary spastic paraplegia 54
A hereditary spastic paraplegia that has material basis in mutation in the DDHD2 gene on chromosome 8p11.
Identifier: DOID:0110806
Synonyms: autosomal recessive spastic paraplegia 54; autosomal recessive spastic paraplegia type 54; DDHD2-RELATED DISORDERS; SPG54
Parent terms: is a autosomal recessive disease; is a hereditary spastic paraplegia
